Organism: Danio rerio
Source: Alliance of Genome Resources disease annotations
Evidence codes: IEA electronic annotation

Associated genes (2):
- wfs1b (Wolfram syndrome 1b (wolframin)): implicated via orthology, IEA based on WFS1 (Hsa)
- wfs1a (Wolfram syndrome 1a (wolframin)): implicated via orthology, IEA based on WFS1 (Hsa)

Disease: cataract 41
A cataract that has material basis in heterozygous mutation in the WFS1 gene on chromosome 4p16.
Identifier: DOID:0110241
Synonyms: Cataract 41, Congenital Nuclear Type; Cataract, Nuclear Total; CTRCT41
Parent terms: is a autosomal dominant disease; is a cataract
